ALL-1 supercomplex
Homo sapiens, Harmonizome dataset CORUM Protein Complexes

Link: http://mips.helmholtz-muenchen.de/genre/proj/corum/complexdetails.html?id=1257
Set type: protein complex
Association: protein-protein complex associations from curated complexes
Measurement: association by literature curation

Genes (28):
- EFTUD2 (elongation factor Tu GTP binding domain containing 2)
- SYMPK (symplekin scaffold protein)
- TAF12 (TATA-box binding protein associated factor 12)
- CPSF2 (cleavage and polyadenylation specific factor 2)
- HDAC2 (histone deacetylase 2)
- HDAC1 (histone deacetylase 1)
- SMARCB1 (SWI/SNF related BAF chromatin remodeling complex subunit B1)
- KMT2A (lysine methyltransferase 2A)
- SAP18 (Sin3A associated protein 18)
- SMARCC1 (SWI/SNF related BAF chromatin remodeling complex subunit C1)
- TAF9 (TATA-box binding protein associated factor 9)
- SMARCC2 (SWI/SNF related BAF chromatin remodeling complex subunit C2)
- KDM1A (lysine demethylase 1A)
- MTA2 (metastasis associated 1 family member 2)
- RBBP4 (RB binding protein 4, chromatin remodeling factor)
- WDR5 (WD repeat domain 5)
- RAN (RAN, member RAS oncogene family)
- CHD3 (chromodomain helicase DNA binding protein 3)
- TAF6 (TATA-box binding protein associated factor 6)
- RBBP5 (RB binding protein 5, histone lysine methyltransferase complex subunit)
- SMARCA2 (SWI/SNF related BAF chromatin remodeling complex subunit ATPase 2)
- MBD3 (methyl-CpG binding domain protein 3)
- SMARCA5 (SNF2 related chromatin remodeling ATPase 5)
- RBBP7 (RB binding protein 7, chromatin remodeling factor)
- SIN3A (SIN3 transcription regulator family member A)
- TBP (TATA-box binding protein)
- SAP30 (Sin3A associated protein 30)
- TAF1 (TATA-box binding protein associated factor 1)
